GO term: fatty acid amide hydrolase activity
Species: Xenopus tropicalis
Database: Gene Ontology annotations
Description: Catalysis of the hydrolysis of a fatty acid amide to yield a fatty acid.
Identifier: GO:0017064
Parent terms: is a hydrolase activity, acting on carbon-nitrogen (but not peptide) bonds, in linear amides
Aspect: molecular function
Evidence codes: IBA biological aspect of ancestor; IEA electronic annotation

Genes annotated directly (5):
- asah1 (N-acylsphingosine amidohydrolase (acid ceramidase) 1): enables, IEA
- faah (fatty acid amide hydrolase, gene 1): enables, IEA; IBA
- faah.2 (fatty acid amide hydrolase, gene 2): enables, IEA; IBA
- faah.3 (fatty acid amide hydrolase, gene 3): enables, IEA; IBA
- naaa (N-acylethanolamine acid amidase): enables, IEA
